Organism: Macaca mulatta
Source: Gene Ontology annotations
Aspect: biological process
Evidence codes: IEA electronic annotation; ISS sequence or structural similarity

Genes annotated directly (1):
- CUX2 (cut like homeobox 2): involved in, IEA; ISS (occurs in cortical layer II; occurs in cortical layer III)

Genes annotated directly: involved in, IEA (9):
- CHRNA7 (cholinergic receptor nicotinic alpha 7 subunit)
- NLGN1 (neuroligin 1)
- NLGN2 (neuroligin 2)
- RELN (reelin)
- SHANK1 (SH3 and multiple ankyrin repeat domains 1)
- SHANK3 (SH3 and multiple ankyrin repeat domains 3)
- STX1A (syntaxin 1A)
- STX1B (syntaxin 1B)
- WNT7A (Wnt family member 7A)

Further genes annotated to more specific terms (1):
ADRB2

GO term: positive regulation of excitatory postsynaptic potential
Any process that enhances the establishment or increases the extent of the excitatory postsynaptic potential (EPSP) which is a temporary increase in postsynaptic potential due to the flow of positively charged ions into the postsynaptic cell. The flow of ions that causes an EPSP is an excitatory postsynaptic current (EPSC) and makes it easier for the neuron to fire an action potential.
Identifier: GO:2000463
Synonyms: positive regulation of excitatory post-synaptic membrane potential
Parent terms: is a positive regulation of signal transduction; is a modulation of excitatory postsynaptic potential
Regulates: positively regulates excitatory postsynaptic potential
Child terms with annotated genes: positive regulation of mini excitatory postsynaptic potential (1)
